# Insulin signaling pathway

Organism: Mus musculus
Source: miEAA, KEGG mature

microRNAs (213):
mmu-let-7b-5p, mmu-miR-101a-3p, mmu-miR-101b-3p, mmu-miR-103-3p, mmu-miR-106a-5p, mmu-miR-106b-5p, mmu-miR-10a-5p, mmu-miR-10b-5p, mmu-miR-1192, mmu-miR-1195, mmu-miR-1198-5p, mmu-miR-1199-5p, mmu-miR-122-5p, mmu-miR-124-3p, mmu-miR-1251-5p, mmu-miR-125a-5p, mmu-miR-125b-5p, mmu-miR-1264-3p, mmu-miR-126a-3p, mmu-miR-126a-5p, mmu-miR-129-1-3p, mmu-miR-129-2-3p, mmu-miR-129-5p, mmu-miR-133a-3p, mmu-miR-134-5p,
mmu-miR-136-5p, mmu-miR-139-5p, mmu-miR-142a-3p, mmu-miR-143-3p, mmu-miR-144-3p, mmu-miR-145a-5p, mmu-miR-149-5p, mmu-miR-150-5p, mmu-miR-151-5p, mmu-miR-155-3p, mmu-miR-155-5p, mmu-miR-15a-5p, mmu-miR-17-5p, mmu-miR-181a-5p, mmu-miR-181b-5p, mmu-miR-181c-3p, mmu-miR-182-5p, mmu-miR-185-5p, mmu-miR-188-5p, mmu-miR-1894-3p, mmu-miR-1896, mmu-miR-1898, mmu-miR-1927, mmu-miR-1936, mmu-miR-1953,
mmu-miR-1955-3p, mmu-miR-1958, mmu-miR-1969, mmu-miR-1983, mmu-miR-199a-3p, mmu-miR-19b-3p, mmu-miR-1a-3p, mmu-miR-1b-5p, mmu-miR-203-3p, mmu-miR-204-5p, mmu-miR-205-5p, mmu-miR-207, mmu-miR-208a-5p, mmu-miR-20a-5p, mmu-miR-20b-5p, mmu-miR-211-5p, mmu-miR-214-3p, mmu-miR-2183, mmu-miR-223-3p, mmu-miR-224-5p, mmu-miR-24-3p, mmu-miR-26a-5p, mmu-miR-27a-3p, mmu-miR-27a-5p, mmu-miR-27b-3p,
mmu-miR-291b-3p, mmu-miR-296-3p, mmu-miR-297a-5p, mmu-miR-297b-3p, mmu-miR-298-5p, mmu-miR-29a-3p, mmu-miR-29b-1-5p, mmu-miR-29b-3p, mmu-miR-29c-3p, mmu-miR-301b-3p, mmu-miR-3057-3p, mmu-miR-3064-5p, mmu-miR-3065-5p, mmu-miR-3074-2-3p, mmu-miR-3082-5p, mmu-miR-3085-3p, mmu-miR-3089-5p, mmu-miR-3090-3p, mmu-miR-3095-5p, mmu-miR-3097-3p, mmu-miR-30e-5p, mmu-miR-3100-5p, mmu-miR-3102-5p, mmu-miR-323-5p, mmu-miR-324-3p,
mmu-miR-327, mmu-miR-329-3p, mmu-miR-335-3p, mmu-miR-335-5p, mmu-miR-339-5p, mmu-miR-340-5p, mmu-miR-342-3p, mmu-miR-342-5p, mmu-miR-344-3p, mmu-miR-344d-3p, mmu-miR-344e-3p, mmu-miR-344f-3p, mmu-miR-345-3p, mmu-miR-3470a, mmu-miR-3473a, mmu-miR-3473c, mmu-miR-34a-5p, mmu-miR-34b-5p, mmu-miR-34c-5p, mmu-miR-350-3p, mmu-miR-3572-3p, mmu-miR-362-3p, mmu-miR-362-5p, mmu-miR-363-5p, mmu-miR-370-3p,
mmu-miR-376c-3p, mmu-miR-377-3p, mmu-miR-378a-3p, mmu-miR-381-3p, mmu-miR-384-3p, mmu-miR-3971, mmu-miR-410-3p, mmu-miR-412-3p, mmu-miR-425-5p, mmu-miR-449a-5p, mmu-miR-449b, mmu-miR-449c-5p, mmu-miR-450b-3p, mmu-miR-451a, mmu-miR-463-3p, mmu-miR-466a-3p, mmu-miR-466b-3p, mmu-miR-466c-3p, mmu-miR-466d-3p, mmu-miR-466d-5p, mmu-miR-466e-3p, mmu-miR-466f-3p, mmu-miR-466i-3p, mmu-miR-466i-5p, mmu-miR-466k,
mmu-miR-466l-3p, mmu-miR-466l-5p, mmu-miR-466m-3p, mmu-miR-466n-3p, mmu-miR-466o-3p, mmu-miR-466p-3p, mmu-miR-466q, mmu-miR-467f, mmu-miR-467g, mmu-miR-483-5p, mmu-miR-486a-5p, mmu-miR-486b-5p, mmu-miR-495-3p, mmu-miR-5101, mmu-miR-5110, mmu-miR-5113, mmu-miR-5116, mmu-miR-539-3p, mmu-miR-574-5p, mmu-miR-592-5p, mmu-miR-664-3p, mmu-miR-665-3p, mmu-miR-666-3p, mmu-miR-669a-3-3p, mmu-miR-669a-3p,
mmu-miR-669b-5p, mmu-miR-669c-3p, mmu-miR-669d-5p, mmu-miR-669f-3p, mmu-miR-669g, mmu-miR-669m-3p, mmu-miR-669n, mmu-miR-669o-3p, mmu-miR-673-5p, mmu-miR-692, mmu-miR-694, mmu-miR-696, mmu-miR-697, mmu-miR-7001-3p, mmu-miR-703, mmu-miR-706, mmu-miR-709, mmu-miR-712-5p, mmu-miR-717, mmu-miR-741-3p, mmu-miR-758-3p, mmu-miR-7a-5p, mmu-miR-7b-5p, mmu-miR-804, mmu-miR-873a-5p,
mmu-miR-874-3p, mmu-miR-875-5p, mmu-miR-876-5p, mmu-miR-878-5p, mmu-miR-881-3p, mmu-miR-882, mmu-miR-883a-3p, mmu-miR-883a-5p, mmu-miR-883b-3p, mmu-miR-9-5p, mmu-miR-93-5p, mmu-miR-96-3p, mmu-miR-99b-5p
